# renal cortex

Organism: Homo sapiens
Source: Harmonizome dataset TISSUES Curated Tissue Protein Expression Evidence Scores
Set type: tissue
Association: protein-tissue associations by integrating evidence from manual literature curation
Measurement: association by literature curation

Cortex of kidney. (BRENDA Tissue and Enzyme Source Ontology, BTO_0001166)

Genes (7):
SLC9A3, PAX2, ENPEP, SLC22A2, SLC3A1, SLC17A1, TRPV4
